# Radiation esophagitis

Organism: Homo sapiens
Source: DisGeNET, all sources
Class: Disease or Syndrome

Score below 0.1, mostly text-mined (10):
- TGFB1 (transforming growth factor beta 1)
- ALB (albumin)
- CALCR (calcitonin receptor)
- CALR (calreticulin)
- HSPB1 (heat shock protein family B (small) member 1)
- CXCL8 (C-X-C motif chemokine ligand 8)
- CCL11 (C-C motif chemokine ligand 11)
- SLC6A8 (solute carrier family 6 member 8)
- TGFA (transforming growth factor alpha)
- SMUG1 (single-strand-selective monofunctional uracil-DNA glycosylase 1)

UMLS: C0238113
